Organism: Homo sapiens
Source: miEAA, GO Annotations indirect mature

microRNAs (141):
- hsa-miR-708-3p
- hsa-miR-181a-5p
- hsa-miR-32-5p
- hsa-miR-1207-5p
- hsa-miR-519d-3p
- hsa-miR-30d-3p
- hsa-miR-106b-5p
- hsa-miR-548ah-5p
- hsa-miR-105-5p
- hsa-miR-6508-5p
- hsa-miR-34a-5p
- hsa-miR-340-5p
- hsa-miR-4502
- hsa-miR-208a-3p
- hsa-miR-6874-3p
- hsa-miR-641
- hsa-miR-8064
- hsa-miR-4524b-3p
- hsa-miR-3192-3p
- hsa-miR-93-5p
- hsa-miR-612
- hsa-miR-301b-3p
- hsa-miR-3925-3p
- hsa-miR-20b-5p
- hsa-miR-6817-3p
- hsa-miR-3187-5p
- hsa-miR-140-5p
- hsa-miR-5589-5p
- hsa-miR-6833-3p
- hsa-miR-3688-5p
- hsa-miR-6731-5p
- hsa-miR-6792-5p
- hsa-miR-3161
- hsa-miR-4698
- hsa-miR-16-1-3p
- hsa-miR-3664-3p
- hsa-miR-5583-3p
- hsa-miR-92b-3p
- hsa-miR-5692a
- hsa-miR-19b-3p
- hsa-miR-4481
- hsa-miR-92a-3p
- hsa-miR-4486
- hsa-miR-378g
- hsa-miR-569
- hsa-miR-4433a-3p
- hsa-miR-125b-2-3p
- hsa-miR-30a-3p
- hsa-miR-4653-3p
- hsa-miR-9-5p
- hsa-miR-19a-3p
- hsa-miR-30c-2-3p
- hsa-miR-429
- hsa-miR-101-3p
- hsa-miR-1266-5p
- hsa-miR-374c-5p
- hsa-miR-4763-3p
- hsa-miR-195-5p
- hsa-miR-92a-2-5p
- hsa-miR-221-3p
- hsa-miR-181b-5p
- hsa-miR-10b-5p
- hsa-miR-4424
- hsa-miR-8063
- hsa-miR-6818-3p
- hsa-miR-148a-3p
- hsa-miR-4745-5p
- hsa-miR-106a-5p
- hsa-miR-301a-3p
- hsa-miR-200b-3p
- hsa-miR-488-3p
- hsa-miR-766-3p
- hsa-miR-3609
- hsa-miR-494-3p
- hsa-miR-504-5p
- hsa-miR-363-3p
- hsa-miR-526b-3p
- hsa-miR-6860
- hsa-miR-4762-3p
- hsa-miR-4460
- hsa-miR-24-3p
- hsa-miR-4518
- hsa-miR-4314
- hsa-miR-7110-3p
- hsa-miR-208b-3p
- hsa-miR-20a-5p
- hsa-miR-1233-5p
- hsa-miR-222-3p
- hsa-miR-2861
- hsa-miR-4284
- hsa-miR-548v
- hsa-miR-144-3p
- hsa-miR-214-3p
- hsa-miR-148b-5p
- hsa-miR-2053
- hsa-miR-30e-3p
- hsa-miR-8057
- hsa-miR-4760-3p
- hsa-miR-203b-5p
- hsa-miR-92b-5p
- hsa-miR-8085
- hsa-miR-599
- hsa-let-7a-5p
- hsa-miR-7848-3p
- hsa-miR-6878-5p
- hsa-miR-6873-3p
- hsa-miR-200c-3p
- hsa-miR-25-3p
- hsa-miR-6778-5p
- hsa-miR-499a-5p
- hsa-miR-4436b-5p
- hsa-miR-3942-3p
- hsa-miR-5587-5p
- hsa-miR-6758-3p
- hsa-miR-4796-3p
- hsa-miR-4275
- hsa-miR-3120-3p
- hsa-miR-4517
- hsa-miR-655-3p
- hsa-miR-4768-5p
- hsa-miR-30c-1-3p
- hsa-miR-6718-5p
- hsa-miR-192-5p
- hsa-miR-1285-3p
- hsa-miR-375-3p
- hsa-miR-7853-5p
- hsa-miR-4524a-3p
- hsa-miR-215-5p
- hsa-miR-367-3p
- hsa-miR-8067
- hsa-miR-5003-3p
- hsa-miR-187-5p
- hsa-miR-3617-5p
- hsa-miR-570-3p
- hsa-miR-6788-5p
- hsa-miR-5189-5p
- hsa-miR-339-5p
- hsa-miR-17-5p
- hsa-miR-10a-5p
- hsa-miR-423-3p
- hsa-miR-6845-3p

microRNA set: meiosis I (GO:0007127)
